Set: PMC6483252-pone.0216042.s001.xls-SRG Gene List-Gene Symbol CASZ1
Species: Homo sapiens
Database: Enrichr library Rummagene transcription factors
Study: PMC6483252
Set type: gene sets mined from supplementary tables of open-access papers
Resource: https://rummagene.com/

Genes (13):
- CEMIP (cell migration inducing hyaluronidase 1)
- MMP3 (matrix metallopeptidase 3)
- TSLP (thymic stromal lymphopoietin)
- AMD1 (adenosylmethionine decarboxylase 1)
- COL8A1 (collagen type VIII alpha 1 chain)
- FHL2 (four and a half LIM domains 2)
- MSC (musculin)
- SYTL2 (synaptotagmin like 2)
- IL7R (interleukin 7 receptor)
- KLF5 (KLF transcription factor 5)
- FGF2 (fibroblast growth factor 2)
- MMP13 (matrix metallopeptidase 13)
- DIO2 (iodothyronine deiodinase 2)
